Organism: Mus musculus
Source: Gene Ontology annotations
Aspect: molecular function
Evidence codes: IBA biological aspect of ancestor; IEA electronic annotation; ISO sequence orthology; ISS sequence or structural similarity

Genes annotated directly (1):
- Gatm: enables, IEA; ISO; ISS; IBA

GO term: glycine amidinotransferase activity
Catalysis of the reaction: L-arginine + glycine = L-ornithine + guanidinoacetate.
Identifier: GO:0015068
Parent terms: is a amidinotransferase activity
